hairpin sperm flagellum
Mus musculus (genes given as human orthologs), Harmonizome dataset MPO Gene-Phenotype Associations

a structural alteration where the sperm flagellum becomes bent back (folded) on itself to form a hairpin (loop) structure; a sharp hairpin-like bend formation can disrupt the axial structures and cause the sperm tail to become kinked (Mammalian Phenotype Ontology, MP_0009243)

Link: http://www.informatics.jax.org/searches/Phat.cgi?id=MP:0009243
Set type: phenotype
Association: gene-phenotype associations from phenotyping studies of knockout mice
Measurement: association by various assays depending on phenotype

Genes (14):
- FHL5 (four and a half LIM domains 5)
- ADCY10 (adenylate cyclase 10)
- SLC26A8 (solute carrier family 26 member 8)
- PRSS21 (serine protease 21)
- FKBP4 (FKBP prolyl isomerase 4)
- SEPTIN4 (septin 4)
- TAF7L (TATA-box binding protein associated factor 7 like)
- TEKT2 (tektin 2)
- SELENOP (selenoprotein P)
- TEKT3 (tektin 3)
- ROS1 (ROS proto-oncogene 1, receptor tyrosine kinase)
- PRND (prion like protein doppel)
- LRP8 (LDL receptor related protein 8)
- IDO1 (indoleamine 2,3-dioxygenase 1)
